# calcium ion transmembrane transport

Organism: Saccharomyces cerevisiae S288C
Source: Gene Ontology annotations
Aspect: biological process
Evidence codes: IBA biological aspect of ancestor; IDA direct assay; IEA electronic annotation

A process in which a calcium ion is transported from one side of a membrane to the other by means of some agent such as a transporter or pore.

Genes annotated directly (6):
- GDT1 (putative ribosome biosynthesis protein GDT1): involved in, IDA PMID:27075443; IBA
- PMC1 (calcium-transporting ATPase PMC1): involved in, IEA
- BXI1 (Bxi1p): involved in, IEA
- VNX1 (calcium/hydrogen antiporter): involved in, IBA
- PMR1 (Ca(2+)/Mn(2+)-transporting P-type ATPase PMR1): involved in, IBA; IEA
- VCX1 (Vcx1p): involved in, IBA

Further genes annotated to more specific terms (4):
- MID1 (Mid1p)
- CSG2 (mannosylinositol phosphorylceramide synthase regulatory subunit)
- CCH1 (calcium channel protein CCH1)
- YVC1 (Yvc1p)

Identifier: GO:0070588
Synonyms: calcium ion membrane transport; transmembrane calcium transport
Parent terms: is a calcium ion transport; is a monoatomic cation transmembrane transport
Child terms with annotated genes: calcium ion transmembrane import into cytosol (4)
